Organism: Homo sapiens
Source: KEA3, HIPPIE library
Content: binding partners from HIPPIE

Interacting proteins (14):
- CDKL5 (cyclin dependent kinase like 5)
- FBXO25 (F-box protein 25)
- HSP90AA1 (heat shock protein 90 alpha family class A member 1)
- HSP90AB1 (heat shock protein 90 alpha family class B member 1)
- LASP1 (LIM and SH3 protein 1)
- MYLK (myosin light chain kinase)
- NEDD4 (NEDD4 E3 ubiquitin protein ligase)
- NPHP3 (nephrocystin 3)
- PDE9A (phosphodiesterase 9A)
- PKM (pyruvate kinase M1/2)
- PLCB3 (phospholipase C beta 3)
- PTS (6-pyruvoyltetrahydropterin synthase)
- UNC119 (unc-119 lipid binding chaperone)
- WDR77 (WD repeat domain 77)

Kinase: PRKG2 (protein kinase cGMP-dependent 2)
